Organism: Danio rerio
Source: Gene Ontology annotations
Aspect: cellular component
Evidence codes: IBA biological aspect of ancestor

Genes annotated directly (1):
- ccna1: part of, IBA

GO term: cyclin A2-CDK2 complex
A protein complex consisting of cyclin A2 and cyclin-dependent kinase 2 (CDK2). Cyclins are characterized by periodicity in protein abundance throughout the cell cycle. Cyclin-dependent kinases represent a family of serine/threonine protein kinases that become active upon binding to a cyclin regulatory partner.
Identifier: GO:0097124
Parent terms: is a cyclin-dependent protein kinase holoenzyme complex
